GUA codon-amino acid adaptor activity
Nakaseomyces glabratus CBS 138, Gene Ontology annotations

A triplet codon-amino acid adaptor activity that recognizes a GUA codon.

Identifier: GO:0033451
Synonyms: GTA codon-amino acid adaptor activity
Parent terms: is a triplet codon-amino acid adaptor activity
Aspect: molecular function
Evidence codes: ISM sequence model; ISO sequence orthology

Genes annotated directly (3):
- tV(UAC)2 (tRNA-Val): enables, ISM PMID:9023104
- tV(UAC)1 (tRNA-Val): enables, ISM PMID:9023104
- tV(UAC)3mt: enables, ISM PMID:9023104; ISO PMID:12527359
